Gene set: Congenital Cataract
Species: Homo sapiens
Database: Enrichr library GeDiPNet 2023
Set type: genes associated with a disease
Resource: http://gedipnet.bicnirrh.res.in/

Genes (54):
NHS, EPHA2, MAF, RECQL4, SIPA1L3, TUBB, CYP27A1, SLC2A1, LIM2, VIM-AS1, PEX5, COL4A1, AGK, SMARCAL1, CRYGB, CRYGD, BCOR, CRYBA1, PHF6, PEX11B, CYSLTR2, GJA8, GJA3, BFSP1, CRYAA,
BAP1, GEMIN4, CRYGA, PRX, MIP, FYCO1, MIPEP, CRYBA4, LSS, PSMC3, VIM, GNAQ, GNA11, DNMBP, HSF4, SF3B1, CRYBB1, GCNT2, LEMD2, CRYBB2, ZRANB3, RAB3GAP1, TDRD7, PAX6, CRYGS,
CRYGC, NECTIN3, CRYBB3, CRYAB
